SUZ12P1 (Homo sapiens): relations recorded in curated interaction databases

SUZ12P1 interacts with TRIM25 (BioGRID) [PMID 29117863].